HUSH complex
Sus scrofa, Gene Ontology annotations

A protein complex that mediates transcriptional silencing of mobile genetic elements, such as retroviruses and transposable elements. In human, it is composed of TASOR, PPHLN1 and MPHOSPH8.

Identifier: GO:0140283
Parent terms: is a chromatin silencing complex
Aspect: cellular component
Evidence codes: IEA electronic annotation

Genes annotated directly (2):
- MPHOSPH8 (M-phase phosphoprotein 8): part of, IEA
- PPHLN1 (periphilin 1): part of, IEA
